Phenotype: abnormal neuron mitochondrial morphology
Species: Mus musculus
Database: Mouse Genome Informatics, Mammalian Phenotype annotations of single-gene genotypes
Description: any structural anomaly of the semiautonomous, self replicating organelles in neurons
Identifier: MP:0014345
Synonyms: abnormal neuron mitochondria morphology; abnormal neuron mitochondrion morphology
Parent terms: is a abnormal neuron morphology; is a abnormal mitochondrial morphology
Child terms with annotated genes: abnormal Purkinje cell mitochondrial morphology (9)

Genes whose perturbation gives this phenotype (6):
- Afg3l2 (AFG3-like AAA ATPase 2): Afg3l2<Emv66>/Afg3l2<+> PMID:19625515
- Immt (inner membrane protein, mitochondrial): Immt<Gt(AW0256)Wtsi>/Immt<+> PMID:36974636
- Rab7 (RAB7, member RAS oncogene family): Rab7<em2Rwb>/Rab7<+> PMID:37878717
- Rhot1 (ras homolog family member T1): Rhot1<tm1d(EUCOMM)Wtsi>/Rhot1<tm1d(EUCOMM)Wtsi> PMID:27705781
- Trap1 (TNF receptor-associated protein 1): Trap1<em1Iimcb>/Trap1<em1Iimcb> PMID:39333440; Trap1<em1Iimcb>/Trap1<+> PMID:39333440
- Wdr81 (WD repeat domain 81): Wdr81<nur5>/Wdr81<nur5> PMID:23595742

Further genes annotated to more specific terms (9):
- Cacna1a (calcium channel, voltage-dependent, P/Q type, alpha 1A subunit)
- Slc25a46 (solute carrier family 25, member 46)
- Bcl2l2 (BCL2-like 2)
- tip (tippy)
- Pvalb (parvalbumin)
- stu (stumbler)
- Grid2 (glutamate receptor, ionotropic, delta 2)
- Hgsnat (heparan-alpha-glucosaminide N-acetyltransferase)
- nr (nervous)
